Pseudomonas sp. NS671: curated Gene Ontology annotations
Source: UniProt-GOA
Evidence codes: EXP inferred from experiment; IDA direct assay

N-carbamoyl-L-amino-acid hydrolase activity (molecular function, GO:0050538)
- hyuC (N-carbamoyl-L-amino-acid amidohydrolase): enables, IDA PMID:1732229

hydantoin racemase activity (molecular function, GO:0036348)
- hyuE (Hydantoin racemase): enables, IDA PMID:1459947; enables, EXP PMID:1339422

hydrolase activity, acting on carbon-nitrogen (but not peptide) bonds (molecular function, GO:0016810)
- hyuA (Putative D-/L-hydantoinase subunit A): enables, IDA PMID:1732229
- hyuB (Putative D-/L-hydantoinase subunit B): enables, IDA PMID:1732229
